# common variable immunodeficiency 5

Organism: Danio rerio
Source: Alliance of Genome Resources disease annotations
Evidence codes: IEA electronic annotation

A common variable immunodeficiency that has material basis in homozygous mutation in the CD20 gene (MS4A1) on chromosome 11q13.

Associated genes (1):
- ms4a17a.11 (membrane-spanning 4-domains, subfamily A, member 17A.11): implicated via orthology, IEA based on MS4A1 (Hsa)

Identifier: DOID:0081148
Synonyms: antibody deficiency due to CD20 defect; CVID5; MS4A1-RELATED CONDITION
Parent terms: is a autosomal recessive disease; is a common variable immunodeficiency
